transcription factor TFIID complex
Homo sapiens, Gene Ontology annotations

A complex composed of TATA binding protein (TBP) and TBP associated factors (TAFs); the total mass is typically about 800 kDa. Most of the TAFs are conserved across species. In TATA-containing promoters for RNA polymerase II (Pol II), TFIID is believed to recognize at least two distinct elements, the TATA element and a downstream promoter element. TFIID is also involved in recognition of TATA-less Pol II promoters. Binding of TFIID to DNA is necessary but not sufficient for transcription initiation from most RNA polymerase II promoters.

Identifier: GO:0005669
Parent terms: is a RNA polymerase II transcription regulator complex; part of RNA polymerase II, holoenzyme
Aspect: cellular component
Evidence codes: IBA biological aspect of ancestor; IDA direct assay; IEA electronic annotation; IPI physical interaction; NAS non-traceable author statement; TAS traceable author statement

Genes annotated directly (31):
- ERCC2 (ERCC excision repair 2, TFIIH core complex helicase subunit): part of, IDA PMID:27193682
- ERCC3 (ERCC excision repair 3, TFIIH core complex helicase subunit): part of, IDA PMID:27193682
- GTF2A1 (general transcription factor IIA subunit 1): part of, IDA PMID:27193682; IBA
- GTF2A1L (general transcription factor IIA subunit 1 like): part of, IBA
- GTF2A2 (general transcription factor IIA subunit 2): part of, IDA PMID:27193682
- GTF2B (general transcription factor IIB): part of, IDA PMID:27193682
- GTF2E1 (general transcription factor IIE subunit 1): part of, IDA PMID:27193682
- GTF2E2 (general transcription factor IIE subunit 2): part of, IDA PMID:27193682
- GTF2F1 (general transcription factor IIF subunit 1): part of, IDA PMID:27193682
- GTF2H2 (general transcription factor IIH subunit 2): part of, IDA PMID:27193682
- GTF2H3 (general transcription factor IIH subunit 3): part of, IDA PMID:27193682
- GTF2H4 (general transcription factor IIH subunit 4): part of, IDA PMID:27193682
- GTF2H5 (general transcription factor IIH subunit 5): part of, IDA PMID:27193682
- TAF1 (TATA-box binding protein associated factor 1): part of, TAS PMID:12498690; IDA PMID:14580349; IPI PMID:23332750; IDA PMID:24927529; 6 more
- TAF10 (TATA-box binding protein associated factor 10): part of, IDA PMID:14580349; IDA PMID:15099517; IPI PMID:23332750; IDA PMID:29111974; 3 more
- TAF11 (TATA-box binding protein associated factor 11): part of, IDA PMID:14580349; IPI PMID:23332750; IDA PMID:29111974; IDA PMID:7729427; 3 more
- TAF12 (TATA-box binding protein associated factor 12): part of, IDA PMID:14580349; IPI PMID:23332750; IDA PMID:29111974; TAS PMID:7729427; 2 more
- TAF13 (TATA-box binding protein associated factor 13): part of, IPI PMID:23332750; IDA PMID:29111974; IDA PMID:7729427; NAS PMID:9695952; 1 more
- TAF2 (TATA-box binding protein associated factor 2): part of, IDA PMID:10409744; IDA PMID:14580349; IPI PMID:23332750; IDA PMID:27007846; 4 more
- TAF3 (TATA-box binding protein associated factor 3): part of, IDA PMID:11438666; IPI PMID:23332750; IDA PMID:29111974; IEA; 1 more
- TAF4 (TATA-box binding protein associated factor 4): part of, IDA PMID:14580349; IPI PMID:23332750; IDA PMID:29111974; TAS PMID:9192867; 2 more
- TAF4B (TATA-box binding protein associated factor 4b): part of, IDA PMID:29111974; IEA; IBA
- TAF5 (TATA-box binding protein associated factor 5): part of, IDA PMID:14580349; IPI PMID:23332750; IDA PMID:29111974; IDA PMID:9045704; 1 more
- TAF6 (TATA-box binding protein associated factor 6): part of, IDA PMID:14580349; IPI PMID:23332750; IDA PMID:27007846; IDA PMID:29111974; 3 more
- TAF6L (TATA-box binding protein associated factor 6 like): part of, IEA
- TAF7 (TATA-box binding protein associated factor 7): part of, IDA PMID:14580349; IPI PMID:23332750; IDA PMID:24927529; IDA PMID:25412659; 5 more
- TAF8 (TATA-box binding protein associated factor 8): part of, IDA PMID:14580349; IPI PMID:23332750; IDA PMID:27007846; IDA PMID:29111974; 2 more
- TAF9 (TATA-box binding protein associated factor 9): part of, IDA PMID:14580349; IDA PMID:15899866; IPI PMID:23332750; IDA PMID:29111974; 2 more
- TAF9B (TATA-box binding protein associated factor 9b): part of, IDA PMID:15899866; IDA PMID:29111974; IBA; IEA
- TBP (TATA-box binding protein): part of, IDA PMID:14580349; IPI PMID:23332750; TAS PMID:2363050; IDA PMID:27007846; 4 more
- TCEA1 (transcription elongation factor A1): part of, IDA PMID:27193682

Genes annotated directly: part of, IEA; IBA (16):
LINC02218, TAF11L10, TAF11L11, TAF11L12, TAF11L13, TAF11L14, TAF11L2, TAF11L3, TAF11L4, TAF11L5, TAF11L6, TAF11L7, TAF11L8, TAF11L9, TAF1L, TAF7L
